NONHSAG042753
Homo sapiens, miEAA, NPInter mature

microRNAs (3):
hsa-miR-22-3p hsa-miR-296-3p hsa-miR-744-3p
